GO term: regulation of chitin biosynthetic process
Species: Candida tropicalis MYA-3404
Database: Gene Ontology annotations
Description: Any process that modulates the frequency, rate or extent of the chemical reactions and pathways resulting in the formation of chitin.
Identifier: GO:0032883
Synonyms: regulation of chitin anabolism; regulation of chitin formation; regulation of chitin synthesis
Parent terms: is a regulation of chitin metabolic process; is a regulation of polysaccharide biosynthetic process
Regulates: regulates chitin biosynthetic process
Aspect: biological process
Evidence codes: IEA electronic annotation

Genes annotated directly (2):
- MKC1 (mitogen-activated serine/threonine-protein kinase): acts upstream of or within, IEA
- ARV1 (sterol homeostasis protein): acts upstream of or within, IEA
